Organism: Homo sapiens
Source: Probes & Drugs

Targets (5):
- EGFR (epidermal growth factor receptor): inhibitor; covalent; biochemical pActivity 7.58
- FGFR1 (fibroblast growth factor receptor 1): biochemical pActivity 8.76
- FGFR2 (fibroblast growth factor receptor 2): biochemical pActivity 7.44
- FGFR3 (fibroblast growth factor receptor 3): biochemical pActivity 7.45
- FGFR4 (fibroblast growth factor receptor 4): inhibitor; covalent; biochemical pActivity 7.56

Compound: FIIN-3
